Pericyte Cell Of ureter - Ureter
Homo sapiens, Enrichr library HuBMAP ASCTplusB augmented 2022

Set type: marker genes of a cell type
Resource: https://hubmapconsortium.github.io/ccf-asct-reporter/

Genes (101):
RP11-274B21.3, RP11-274E7.2, RP11-290O12.1, RP11-287J9.1, RP11-282M16.1, RP11-291L19.1, RP11-293D9.2, RP11-289E15.1, RP11-281J9.1, RP11-281O15.5, RP11-272L13.4, RP11-290L1.6, RP11-288G3.4, RP11-270F18.2, RP11-290H9.2, RP11-274B21.2, RP11-28P17.3, RP11-272G22.2, RP11-271K11.5, RP11-286H14.1, RP11-291H24.1, RP11-281O15.7, RP11-289I10.3, RP11-294C11.11, RP11-272P10.3,
RP11-281H11.2, RP11-284H12.1, RP11-290P14.2, RP11-290I21.2, RP11-291C6.1, RP11-284L19.1, RP11-291L22.9, RP11-294C11.1, RP11-288D15.1, RP11-270B14.1, RP11-293K19.1, RP11-272M24.2, RP11-292K15.1, RP11-286H14.2, RP11-271K11.1, RP11-287F9.1, RP11-290L1.7, RP11-274J15.2, RP11-28B23.1, RP11-283C24.2, RP11-292K15.2, RP11-272L13.2, RP11-292B8.2, CD36, RP11-293F5.8,
RP11-274B21.4, RP11-274B21.13, RP11-274B21.1, RP11-286H14.4, RP11-294C11.10, RP11-270M14.1, RP11-272G22.1, RP11-272G22.3, RP11-274E7.1, RP11-285M22.2, RP11-288G3.3, RP11-271K11.6, RP11-288E14.2, RP11-293B7.1, RP11-285A15.1, RP11-28O3.1, RP11-281P11.1, RP11-282M24.1, RP11-286B5.1, RP11-271C24.3, RP11-290L7.3, RP11-274E6.1, RP11-274B21.5, RP11-291O7.1, RP11-290D2.5,
RP11-288C17.3, RP11-289K10.1, RP11-286N22.8, RP11-270C12.3, RP11-274B21.12, RP11-272J7.6, RP11-293B20.2, RP11-274B18.3, RP11-287D1.3, RP11-290L1.4, RP11-290L7.5, RP11-281B1.2, RP11-281O15.2, RP11-292I17.1, RP11-294C11.3, RP11-288H12.3, RP11-284B18.3, RP11-288C17.1, RP11-289I10.2, RP11-293A21.2, RP11-293G6__B.8, RP11-270L13.1, RP11-273P3.1, RP11-288K12.1, RP11-293I14.2,
RP11-289A15.1
